# gingival

Organism: Homo sapiens
Source: Harmonizome dataset GeneRIF Biological Term Annotations
Set type: biological term
Association: gene-biological term associations from literature-supported statements describing functions of genes
Measurement: association by literature curation

The tissue that surrounds the necks of teeth and covers the alveolar parts of the jaws; broadly: the alveolar portion of a jaw with its enveloping soft tissues.. The soft tissue surrounding the neck of individual teeth as well as covering the alveolar bone. The tissue is fibrous and continuous with the periodontal ligament and mucosal covering. (Experimental Factor Ontology, EFO_0001925)

Genes (159):
SCX, HSPG2, MMP2, JUN, HRAS, CHEK2, MUC7, PLAT, TGFBR2, MMP9, IDO1, TNFSF11, ADM, IL15, CCN2, RB1, CDKN2B, RUNX2, DEFA3, MIR203A, CXCL5, AIM2, SMAD7, F2RL1, HGF,
SERPINB2, CRP, IL1B, CXCL6, MYD88, IL6, P2RX4, BCL2L1, TRPC1, TIMP2, NLRP2, MMP1, PDPN, IL1A, INPP5D, TP53, HMGB1, IL2RA, TLR4, TERT, TGFB2, CSF2, HACD1, FASLG, RAC1,
CD151, ELANE, CXCL8, SPARC, ODC1, CCL2, HIF1A, SMAD2, FGF7, CTSB, IL6R, PANX1, TLR9, PDGFB, CD14, SMC3, IFNB1, TIMP1, MPO, CD4, BIRC2, IGFBP5, ICAM1, NFKB1, TSC2,
PBX2, CAMP, AGT, VEGFA, SPP1, TAC1, MMP14, TGFB1, DEFB4A, FAM20A, RAB5A, IL10, EGF, MMP8, CAV1, SERPINE1, OSM, IL4, TNF, IL17A, ABCB1, PTGS2, CD40, PON1, PER1,
TLR2, DEFA1, PLAU, TRPC4, EGFR, CD9, CDH1, SOS1, MMP3, TNFRSF11B, CXCL11, PLD1, P2RX7, S100A12, DEFB1, CDKN1B, EDN1, IL34, MDK, NAMPT, SERPINA1, COL1A1, RHOA, DEFB103B, PRTN3,
CTLA4, IL1R2, F2R, IL18, PTGES, ENTPD1, TGFBR1, DEFB103A, BDKRB2, PER3, ITGA2, CDKN1A, PRKACA, CDC42, NFE2L2, CASP1, CD180, DELEC1, CCL20, CXCL10, S100A7, BSG, IL11, MMP13, RAPGEF3,
CD40LG, CST3, MAPK1, IFNG, NLRP3, PTGER2, PLD2, HP, DICER1
